Disease: H3N2 influenza
Species: Homo sapiens
Database: DisGeNET, all sources
UMLS: C4727916
Class: Disease or Syndrome

Score below 0.1, mostly text-mined (16):
- DHX9 (DExH-box helicase 9)
- EGFR (epidermal growth factor receptor)
- HCL2
- LPO (lactoperoxidase)
- NUCLEOLIN (nucleolin multifunctional protein)
- OSM (oncostatin M)
- PTPN11 (protein tyrosine phosphatase non-receptor type 11)
- SPINT1 (serine peptidase inhibitor, Kunitz type 1)
- ST14 (ST14 transmembrane serine protease matriptase)
- TMPRSS2 (transmembrane serine protease 2)
- NOLC1 (nucleolar and coiled-body phosphoprotein 1)
- IVNS1ABP (influenza virus NS1A binding protein)
- KLK5 (kallikrein related peptidase 5)
- ENAH (ENAH actin regulator)
- CCL28 (C-C motif chemokine ligand 28)
- MIR146A (microRNA 146a)
